Organism: Rattus norvegicus
Source: Gene Ontology annotations
Aspect: molecular function
Evidence codes: IBA biological aspect of ancestor; IDA direct assay; IEA electronic annotation; IMP mutant phenotype; ISO sequence orthology; NAS non-traceable author statement; TAS traceable author statement

Genes annotated directly (19):
- Gabra1: enables, TAS PMID:11161482; IDA PMID:9882711; IEA; ISO
- Gabra2: contributes to, IBA | enables, TAS PMID:11161482; IEA
- Gabra3: enables, TAS PMID:11161482; IDA PMID:2153588; IDA PMID:9882711; IEA; 1 more
- Gabra4: contributes to, IBA | enables, TAS PMID:12581182; IEA
- Gabra5: enables, IDA PMID:10462548; IDA PMID:2153588; IEA; ISO
- Gabra6: contributes to, IDA PMID:17395622; IBA | enables, IEA
- Gabrb1: enables, IMP PMID:2540033; IDA PMID:2548852; IEA; IBA; 1 more
- Gabrb2: enables, TAS PMID:11161482; IMP PMID:11877425; IMP PMID:18281286; IEA; 1 more
- Gabrb3: enables, IDA PMID:10462548; TAS PMID:11161482; IDA PMID:12356876; IDA PMID:15152020; 4 more
- Gabrd: enables, IDA PMID:12356876; IEA; IBA
- Gabre: enables, IDA PMID:11691872; IEA; ISO
- Gabrg1: enables, IDA PMID:2170110; IEA
- Gabrg2: enables, TAS PMID:11161482; IDA PMID:2561970; IEA; ISO
- Gabrg3: enables, IDA PMID:10462548; IDA PMID:1311098; IEA
- Gabrp: contributes to, IDA PMID:9182563 | enables, IMP PMID:17003036; IEA; IBA; ISO
- Gabrq: enables, IEA; ISO
- Gabrr1: enables, IDA PMID:8524843; IEA; IBA
- Gabrr2: enables, IDA PMID:11891787; IDA PMID:8524843; IEA; IBA; 1 more
- Gabrr3: enables, IDA PMID:11861315; IBA; IEA

Complexes and other annotated entities (4):
- GABA-A receptor, alpha4-beta2-delta: enables, NAS PMID:34417930
- GABA-A receptor, alpha6-beta2-delta: enables, NAS PMID:34417930
- GABA-A receptor, alpha6-beta3-delta: enables, NAS PMID:34417930
- GABA-A receptor, alpha6-beta3-gamma2: enables, NAS PMID:34417930

GO term: GABA-A receptor activity
Combining with the amino acid gamma-aminobutyric acid (GABA, 4-aminobutyrate) to initiate a change in cell activity. GABA-A receptors function as chloride channels.
Identifier: GO:0004890
Synonyms: ionotropic GABA receptor activity
Parent terms: is a GABA receptor activity
